Organism: Homo sapiens
Source: Harmonizome dataset DGIdb Drug Targets 2026
Set type: drug
Association: protein-drug associations by data aggregation and curation
Measurement: association by data aggregation

Genes (12):
- SRMS (src-related kinase lacking C-terminal regulatory tyrosine and N-terminal myristylation sites)
- FGR (FGR proto-oncogene, Src family tyrosine kinase)
- HCK (HCK proto-oncogene, Src family tyrosine kinase)
- FRK (fyn related Src family tyrosine kinase)
- FYN (FYN proto-oncogene, Src family tyrosine kinase)
- BLK (BLK proto-oncogene, Src family tyrosine kinase)
- LYN (LYN proto-oncogene, Src family tyrosine kinase)
- IGF1R (insulin like growth factor 1 receptor)
- SRC (SRC proto-oncogene, non-receptor tyrosine kinase)
- LCK (LCK proto-oncogene, Src family tyrosine kinase)
- ABL1 (ABL proto-oncogene 1, non-receptor tyrosine kinase)
- YES1 (YES proto-oncogene 1, Src family tyrosine kinase)

Gene set: XL-228
Link: https://dgidb.org/results?searchType=drug&searchTerms=XL-228
